microRNA set: ribose phosphate diphosphokinase complex (GO:0002189)
Species: Mus musculus
Database: miEAA, GO Annotations indirect mature

microRNAs (7):
mmu-miR-674-5p mmu-miR-362-3p mmu-miR-704 mmu-miR-3473d mmu-miR-329-3p mmu-miR-466i-3p mmu-miR-9-5p
